Macaca arctoides: curated Gene Ontology annotations
Source: UniProt-GOA
Evidence codes: ISS sequence or structural similarity

C-C chemokine receptor activity (molecular function, GO:0016493)
- CCR5 (C-C chemokine receptor type 5): enables, ISS

copper ion binding (molecular function, GO:0005507)
- PRNP (Major prion protein): enables, ISS

receptor antagonist activity (molecular function, GO:0048019)
- ASIP (Agouti-signaling protein): enables, ISS

type 1 melanocortin receptor binding (molecular function, GO:0070996)
- ASIP: enables, ISS

melanin biosynthetic process (biological process, GO:0042438)
- ASIP: involved in, ISS

negative regulation of adenylate cyclase-activating G protein-coupled receptor signaling pathway (biological process, GO:0106072)
- ASIP: involved in, ISS

Golgi apparatus (cellular component, GO:0005794)
- PRNP: located in, ISS

external side of plasma membrane (cellular component, GO:0009897)
- CCR5: located in, ISS

extracellular region (cellular component, GO:0005576)
- ASIP: located in, ISS

membrane raft (cellular component, GO:0045121)
- PRNP: colocalizes with, ISS

plasma membrane (cellular component, GO:0005886)
- CCR5: located in, ISS
- PRNP: located in, ISS
